Organism: Homo sapiens
Source: miEAA, GO Annotations indirect mature

microRNAs (22):
- hsa-miR-496
- hsa-miR-877-5p
- hsa-miR-125b-5p
- hsa-let-7c-5p
- hsa-miR-93-5p
- hsa-miR-4672
- hsa-miR-615-3p
- hsa-miR-744-5p
- hsa-miR-605-5p
- hsa-miR-4731-3p
- hsa-miR-324-3p
- hsa-miR-4801
- hsa-miR-130b-3p
- hsa-miR-6504-3p
- hsa-miR-186-3p
- hsa-miR-3941
- hsa-let-7b-5p
- hsa-miR-296-3p
- hsa-miR-1-3p
- hsa-miR-466
- hsa-miR-335-5p
- hsa-miR-137-3p

microRNA set: citrate transmembrane transporter activity (GO:0015137)
